Organism: Rattus norvegicus
Source: Reactome, Enrichment Map gene sets
Note: members projected from human orthologs

Genes (5):
- Chrm2 (cholinergic receptor, muscarinic 2)
- Chrm5 (cholinergic receptor, muscarinic 5)
- Chrm4 (cholinergic receptor, muscarinic 4)
- Chrm1 (cholinergic receptor, muscarinic 1)
- Chrm3 (cholinergic receptor, muscarinic 3)

Pathway: Muscarinic acetylcholine receptors
Identifier: R-RNO-390648.1
